# positive regulation of blood vessel endothelial cell proliferation involved in sprouting angiogenesis

Organism: Xenopus tropicalis
Source: Gene Ontology annotations
Aspect: biological process
Evidence codes: IBA biological aspect of ancestor; ISS sequence or structural similarity

Any process that activates or increases the frequency, rate or extent of blood vessel endothelial cell proliferation involved in sprouting angiogenesis.

Genes annotated directly (2):
- aplnr (apelin receptor): acts upstream of or within, ISS
- jcad (junctional cadherin 5 associated): involved in, IBA

Identifier: GO:1903589
Synonyms: up regulation of blood vessel endothelial cell proliferation involved in sprouting angiogenesis; up-regulation of blood vessel endothelial cell proliferation involved in sprouting angiogenesis; upregulation of blood vessel endothelial cell proliferation involved in sprouting angiogenesis
Parent terms: is a positive regulation of endothelial cell proliferation; is a regulation of blood vessel endothelial cell proliferation involved in sprouting angiogenesis
Regulates: positively regulates blood vessel endothelial cell proliferation involved in sprouting angiogenesis
